Organism: Danio rerio
Source: FishEnrichr library GO Biological Process GeneRIF Predicted zscore
Set type: genes predicted for the term from their co-expression with genes already linked to it

Genes (93):
- irx7 (iroquois homeobox 7)
- ror2 (receptor tyrosine kinase-like orphan receptor 2)
- nucleolin (nucleolin multifunctional protein)
- xylt1 (xylosyltransferase I)
- tnpo2a (transportin 2a)
- gsc (goosecoid)
- grhl3 (grainyhead like transcription factor 3)
- tbxta (T-box transcription factor Ta)
- smo (smoothened, frizzled class receptor)
- elavl1a (ELAV like RNA binding protein 1a)
- tardbp
- etv4 (ETS variant transcription factor 4)
- sall4 (spalt-like transcription factor 4)
- cers2b (ceramide synthase 2b)
- bmp7a (bone morphogenetic protein 7a)
- wnt5b (wingless-type MMTV integration site family, member 5b)
- med24 (mediator complex subunit 24)
- tbx16l (T-box transcription factor 16, like)
- fgf3 (fibroblast growth factor 3)
- snai1a (snail family zinc finger 1a)
- gspt1l (G1 to S phase transition 1, like)
- chd7 (chromodomain helicase DNA binding protein 7)
- efnb2b (ephrin B2b)
- fgf4 (fibroblast growth factor 4)
- prpf8 (pre-mRNA processing factor 8)
- fscn1a (fascin actin-bundling protein 1a)
- hes6 (hes family bHLH transcription factor 6)
- tdgf1 (teratocarcinoma-derived growth factor 1)
- fgf8a (fibroblast growth factor 8a)
- otx2a (orthodenticle homeobox 2a)
- wee1 (WEE1 G2 checkpoint kinase)
- has2 (hyaluronan synthase 2)
- pou5f3 (POU domain, class 5, transcription factor 3)
- pax3b (paired box 3b)
- hdac1 (histone deacetylase 1)
- kif7 (kinesin family member 7)
- ncaph (non-SMC condensin I complex, subunit H)
- sae1 (SUMO1 activating enzyme subunit 1)
- vangl2 (VANGL planar cell polarity protein 2)
- crabp2b (cellular retinoic acid binding protein 2, b)
- her7 (hairy and enhancer of split related-7)
- cdt1 (chromatin licensing and DNA replication factor 1)
- gar1 (GAR1 ribonucleoprotein)
- ctcf (CCCTC-binding factor (zinc finger protein))
- wnt3a (wingless-type MMTV integration site family, member 3A)
- akap12b (A-kinase anchoring protein 12b)
- greb1 (growth regulating estrogen receptor binding 1)
- mttp (microsomal triglyceride transfer protein)
- lft2 (lefty2)
- stm (starmaker)
- pnrc2 (proline-rich nuclear receptor coactivator 2)
- ddx39ab (DExD-box helicase 39Ab)
- vrtn (vertebrae development associated)
- dvl2 (dishevelled segment polarity protein 2)
- rad21a (RAD21 cohesin complex component a)
- znfl1 (zinc finger-like gene 1)
- ssrp1a (structure specific recognition protein 1a)
- sox11b (SRY-box transcription factor 11b)
- slc16a1b (solute carrier family 16 member 1b)
- gja5b (gap junction protein, alpha 5b)
- lamb1a (laminin subunit beta 1a)
- lama1 (laminin subunit alpha 1)
- mespba (mesoderm posterior ba)
- tbx16 (T-box transcription factor 16)
- smarca4a (SWI/SNF related BAF chromatin remodeling complex subunit ATPase 4a)
- fbl (fibrillarin rRNA 2'-O-methyltransferase)
- alcamb (activated leukocyte cell adhesion molecule b)
- nog1 (noggin 1)
- apela (apelin receptor early endogenous ligand)
- fgfr1a (fibroblast growth factor receptor 1a)
- hes3 (hes family bHLH transcription factor 3)
- gbx1 (gastrulation brain homeobox 1)
- ftr82 (finTRIM family, member 82)
- foxi1 (forkhead box i1)
- acvr1l (activin A receptor, type 1 like)
- sp5l (Sp5 transcription factor-like)
- pip5k1aa (phosphatidylinositol-4-phosphate 5-kinase, type I, alpha, a)
- dhx16 (DEAH-box helicase 16)
- igf2bp1 (insulin like growth factor 2 mRNA binding protein 1)
- cdx1a (caudal type homeobox 1a)
- nolc1 (nucleolar and coiled-body phosphoprotein 1)
- cyp26a1 (cytochrome P450 family 26 subfamily A member 1)
- actl6a (actin like 6A)
- etv5b (ETS variant transcription factor 5b)
- fzd7a (frizzled class receptor 7a)
- her1 (hairy-related 1)
- chrd (chordin)
- cdx4 (caudal type homeobox 4)
- hoxb1a (homeobox B1a)
- lft1 (lefty1)
- dld (deltaD)
- foxa3 (forkhead box A3)
- klf17 (KLF transcription factor 17)

Gene set: negative regulation of canonical Wnt signaling pathway (GO:0090090)
